# CELL CYCLE LIU

Organism: Homo sapiens
Source: SignatureDB (Staudt laboratory)

Genes (243):
- ACP3
- ADH4
- AEN
- AKIRIN2
- ALKBH7
- ANKRD10
- ANLN
- AOC3
- APEX2
- ARGLU1
- ARL4A
- ARL6IP1
- ATAD2
- ATL2
- AURKA
- AURKB
- BIRC5
- BRD8
- BRIP1
- BUB1
- BUB1B
- BUB3
- DDIAS
- BORA
- GON7
- USB1
- OSER1
- C20orf96
- CPLANE1
- ARHGEF39
- SAPCD2
- CALM2
- CASP2
- CASP3
- CASP8AP2
- CCDC90B
- SPDL1
- CCNA2
- CCNB1
- CCNB2
- CCNE1
- CCNE2
- CCNF
- CDC25A
- CDC25B
- CDC27
- CDC6
- CDCA2
- CDCA3
- CDCA4
- CDCA5
- CDCA8
- CDK1
- CDKN1B
- CDKN2AIP
- CDKN3
- CENPA
- CENPE
- CENPF
- CENPL
- CEP55
- CEP78
- CHAF1B
- CIITA
- CKAP2
- CKAP2L
- CKAP5
- CKS2
- CLSPN
- CREBZF
- CSNK1G1
- CTCF
- CXCL14
- DCUN1D3
- DEPDC1
- DEPDC1B
- DHFR
- DHFR2
- DKC1
- DLGAP5
- DMTF1
- DNAH11
- DNAJB6
- DONSON
- DSCC1
- DTL
- E2F2
- E2F8
- ECT2
- EFHC1
- EIF4G2
- ENTPD5
- ERN2
- ESCO2
- EXO1
- EXOSC9
- FAM111B
- PIMREG
- SACK1D
- FBXL13
- FEN1
- FZR1
- G2E3
- GAS2L3
- GINS3
- GMNN
- GOLGA8A
- GPSM2
- GTSE1
- H2AX
- HELLS
- H4C2
- HJURP
- HMGB2
- HMGB3
- HMMR
- JPT1
- HORMAD1
- HSPA8
- IFIT1
- IGHG1
- INCENP
- IQGAP3
- ITFG1
- IVNS1ABP
- KBTBD2
- KHDC4
- KIF11
- KIF20B
- KIF23
- KIFC1
- KLF6
- KPNA2
- CERS2
- LBR
- LENG8
- LIPH
- LOC150759
- LOC400986
- LOC645561
- LOC653698
- MAP3K2
- MAPK13
- MASTL
- MBD4
- MBOAT1
- MCM4
- MCM6
- MED31
- MFSD2A
- MIS18BP1
- MKI67
- CENPU
- MOAP1
- NCAPD2
- NCAPH
- NDE1
- NDUFV1
- NECAB3
- NEIL3
- NEK2
- NLGN4X
- NLRP2
- NPAT
- NUF2
- NUSAP1
- ORC1
- ORMDL1
- OSBPL10
- TENT4A
- PCF11
- PCNA
- PDXP
- PIF1
- PKNOX1
- PLK1
- PMS1
- PMS2
- POLD3
- POLE
- POLQ
- PRR11
- PSMA8
- PSMG3
- PSRC1
- PTTG1
- RAD21
- RAD51C
- RBBP8
- RBPJ
- RFC3
- RFC4
- RGS3
- RNASEH2C
- RPA2
- RRM2
- RRP1
- SCML1
- SCYL1
- SEC62
- SERPINB3
- SFPQ
- SGO2
- SLBP
- SLC17A2
- SLC9A3
- SMC4
- SMTN
- SRD5A1
- STIL
- STX5
- SUCLG2
- TACC3
- TCF19
- TIPIN
- TOP2A
- TOPBP1
- TPX2
- TREX1
- TROAP
- TSN
- TTK
- TUBB4B
- TUBD1
- UBE2C
- UBE2S
- UBE2T
- UBR7
- UHRF1
- USP1
- VANGL1
- VPS25
- WDR76
- WDR90
- YEATS4
- ZMYND19
- ZNF141
- ZNF367
- ZNF414
- ZNF451
- ZNF587
- ZNF98
- ZRANB2
